mRNA regulatory element binding translation repressor activity
Saccharomyces cerevisiae S288C, Gene Ontology annotations

Antagonizes the ribosome-mediated translation of mRNA into a polypeptide via direct binding (through a selective and non-covalent interaction) to nucleic acid.

Identifier: GO:0000900
Synonyms: translation repressor activity, mRNA regulatory element binding
Parent terms: is a translation repressor activity
Aspect: molecular function
Evidence codes: IBA biological aspect of ancestor; IDA direct assay; IGI genetic interaction

Genes annotated directly (4):
- PUF6 (Puf6p): enables, IDA PMID:15198983
- SMY2 (Smy2p): enables, IBA
- SSD1 (mRNA-binding translational repressor SSD1): enables, IGI with CBK1 PMID:19962308
- SYH1 (Syh1p): enables, IBA
